GO term: regulation of cell-cell adhesion
Species: Drosophila melanogaster
Database: Gene Ontology annotations
Description: Any process that modulates the frequency, rate or extent of attachment of a cell to another cell.
Identifier: GO:0022407
Parent terms: is a regulation of cell adhesion
Regulates: regulates cell-cell adhesion
Child terms with annotated genes: negative regulation of cell-cell adhesion (15); positive regulation of cell-cell adhesion (12); regulation of cell-cell adhesion mediated by integrin (2); regulation of homotypic cell-cell adhesion (5); regulation of heterotypic cell-cell adhesion (2); regulation of homophilic cell adhesion (1); regulation of cell-cell adhesion mediated by cadherin (2)
Aspect: biological process
Evidence codes: IEA electronic annotation; IMP mutant phenotype

Genes annotated directly (4):
- N (Notch): involved in, IEA
- sli (slit): involved in, IEA
- tkv (thickveins): involved in, IMP PMID:17428827
- POSH (Plenty of SH3s): involved in, IMP PMID:20933214

Further genes annotated to more specific terms (26):
- arm (armadillo)
- RhoL (Rho-like)
- aos (argos)
- Timp (Tissue inhibitor of metalloproteases)
- robo1 (roundabout 1)
- par-1 (par-1)
- hh (hedgehog)
- Gbp1 (Growth-blocking peptide 1)
- rk (rickets)
- Lar (Leukocyte-antigen-related-like)
- Burs (Bursicon)
- Ten-a (Tenascin accessory)
- pygo (pygopus)
- robo2 (roundabout 2)
- disco-r (disco-related)
- aop (anterior open)
- CG5554 (uncharacterized protein)
- CG10939 (uncharacterized protein)
- Lkb1 (Lkb1 kinase)
- Rap1 (Rap1 GTPase)
- Osi17 (Osiris 17)
- mbt (mushroom bodies tiny)
- by (blistery)
- baz (bazooka)
- Mer (Merlin)
- Ten-m (Tenascin major)
